Organism: Arabidopsis thaliana
Source: Gene Ontology annotations
Aspect: biological process
Evidence codes: IBA biological aspect of ancestor; IDA direct assay; IEA electronic annotation; IMP mutant phenotype

Genes annotated directly (4):
- AT1G51720 (Amino acid dehydrogenase family protein): involved in, IBA
- GLT1 (NADH-dependent glutamate synthase 1): acts upstream of or within, IDA PMID:7640525 | involved in, IMP PMID:11844111; IEA; IBA
- GLU1 (glutamate synthase 1): involved in, IEA; IBA
- GLU2 (glutamate synthase 2): involved in, IEA; IBA

GO term: L-glutamate biosynthetic process
The chemical reactions and pathways resulting in the formation of L-glutamate, the L enantiomer anion of 2-aminopentanedioic acid.
Identifier: GO:0097054
Synonyms: L-glutamate anabolism; L-glutamate biosynthesis; L-glutamate formation; L-glutamate synthesis
Parent terms: is a glutamate metabolic process; is a glutamate family amino acid biosynthetic process; is a dicarboxylic acid biosynthetic process
